# positive regulation of nucleoside transport (GO:0032244)

Organism: Rattus norvegicus
Source: miEAA, GO Annotations indirect mature

microRNAs (3):
- rno-miR-150-5p
- rno-miR-290
- rno-miR-342-3p
